HS3ST1
Homo sapiens, Harmonizome dataset Pathway Commons Protein-Protein Interactions

heparan sulfate (glucosamine) 3-O-sulfotransferase 1. Heparan sulfate biosynthetic enzymes are key components in generating a myriad of distinct heparan sulfate fine structures that carry out multiple biologic activities. The enzyme encoded by this gene is a member of the heparan sulfate biosynthetic enzyme family. It possesses both heparan sulfate glucosaminyl 3-O-sulfotransferase activity, anticoagulant heparan sulfate conversion activity, and is a rate limiting enzyme for synthesis of anticoagulant heparan. This enzyme is an intraluminal Golgi resident protein. [provided by RefSeq, Jul 2008] (NCBI Entrez Gene Database, 9957)

Link: http://www.ncbi.nlm.nih.gov/gene/9957
Set type: interacting protein
Association: protein-protein associations from low-throughput or high-throughput protein-protein interaction data
Measurement: association by data aggregation

Genes (15):
AGRN APP GPC1 GPC2 GPC3 GPC4 GPC5 GPC6 HSPG2 LGR4 SDC1 SDC2 SDC3 SDC4 UBC
